Organism: Mus musculus
Source: Alliance of Genome Resources curated wild-type expression
Aspect: anatomical structure

Genes expressed here (38):
- Ppm1g (protein phosphatase 1G (formerly 2C), magnesium-dependent, gamma isoform): (TS28, knock-in reporter)
- Tuft1 (tuftelin 1): (TS23, RNA in situ) PMID:21267068
- Fgfr2 (fibroblast growth factor receptor 2): (TS22, RNA in situ) PMID:7655084; (TS24, RNA in situ) PMID:7655084
- Irx1 (Iroquois homeobox 1): (TS21, RNA in situ) PMID:11520674
- Gabbr1 (gamma-aminobutyric acid type B receptor subunit 1): (TS28, knock-in reporter)
- Fbln2 (fibulin 2): (TS21, RNA in situ) PMID:8850569
- Enpp2 (ectonucleotide pyrophosphatase/phosphodiesterase 2): (TS23, RNA in situ) PMID:21267068
- Gprc5a (G protein-coupled receptor, family C, group 5, member A): (TS23, RNA in situ) PMID:21267068
- Adgrg1 (adhesion G protein-coupled receptor G1): (TS23, RNA in situ) PMID:21267068
- Cyp26b1 (cytochrome P450, family 26, subfamily b, polypeptide 1): (TS22, RNA in situ) PMID:11744378
- Lats2 (large tumor suppressor 2): (TS28, knock-in reporter)
- Grk5 (G protein-coupled receptor kinase 5): (TS28, knock-in reporter)
- Sstr1 (somatostatin receptor 1): (TS28, knock-in reporter)
- Chst3 (carbohydrate sulfotransferase 3): (TS28, knock-in reporter)
- Sox9 (SRY (sex determining region Y)-box 9): (TS21, immunohistochemistry) PMID:9119111
- Atp1b1 (ATPase, Na+/K+ transporting, beta 1 polypeptide): (TS23, RNA in situ) PMID:21267068
- Fbn1 (fibrillin 1): (TS24, RNA in situ) PMID:7744963
- Ccn2 (cellular communication network factor 2): (TS23, RNA in situ) PMID:21267068
- Sox8 (SRY (sex determining region Y)-box 8): (TS23, RNA in situ) PMID:21267068
- Col2a1 (collagen, type II, alpha 1): (TS23, RNA in situ) PMID:8405667; (TS24, RNA in situ) PMID:8405667
- Atf7ip (activating transcription factor 7 interacting protein): (TS24, RNA in situ) PMID:10777215
- Pdlim1 (PDZ and LIM domain 1 (elfin)): (TS23, RNA in situ) PMID:21267068
- Satb2 (special AT-rich sequence binding protein 2): (TS23, RNA in situ) PMID:21267068
- Zc3h18 (zinc finger CCCH-type containing 18): (TS23, RNA in situ) PMID:21267068
- Rarg (retinoic acid receptor, gamma): (TS22, RNA in situ) PMID:2161730
- Klf5 (Kruppel-like transcription factor 5): (TS23, RNA in situ) PMID:21267068
- Efemp2 (epidermal growth factor-containing fibulin-like extracellular matrix protein 2): (TS28, knock-in reporter)
- Hook2 (hook microtubule tethering protein 2): (TS23, RNA in situ) PMID:21267068
- Krt8 (keratin 8): (TS23, RNA in situ) PMID:21267068
- Mrc2 (mannose receptor, C type 2): (TS27, RNA in situ) PMID:8702911
- Cspg4 (chondroitin sulfate proteoglycan 4): (TS23, RNA in situ) PMID:21267068
- Osbpl3 (oxysterol binding protein-like 3): (TS23, RNA in situ) PMID:21267068
- Irx2 (Iroquois homeobox 2): (TS21, RNA in situ) PMID:11520674
- Cds1 (CDP-diacylglycerol synthase 1): (TS23, RNA in situ) PMID:21267068
- Fbn2 (fibrillin 2): (TS24, RNA in situ) PMID:7744963
- Plekha4 (pleckstrin homology domain containing A4): (TS23, RNA in situ) PMID:21267068
- Ceacam1 (CEA cell adhesion molecule 1): (TS27, RNA in situ) PMID:2133556
- Cacng4 (calcium channel, voltage-dependent, gamma subunit 4): (TS28, knock-in reporter)

Structure: laryngeal cartilage
Identifier: EMAPA:18697
Parent terms: is a respiratory system cartilage; part of larynx connective tissue
